# epilepsy

Organism: Homo sapiens
Source: Harmonizome dataset GeneRIF Biological Term Annotations
Set type: biological term
Association: gene-biological term associations from literature-supported statements describing functions of genes
Measurement: association by literature curation

A brain disorder characterized by episodes of abnormally increased neuronal discharge resulting in transient episodes of sensory or motor neurological dysfunction, or psychic dysfunction. These episodes may or may not be associated with loss of consciousness or convulsions.. A disorder characterized by recurrent episodes of paroxysmal brain dysfunction due to a sudden, disorderly, and excessive neuronal discharge. Epilepsy classification systems are generally based upon: (1) clinical features of the seizure episodes (e.g., motor seizure), (2) etiology (e.g., post-traumatic), (3) anatomic site of seizure origin (e.g., frontal lobe seizure), (4) tendency to spread to other structures in the brain, and (5) temporal patterns (e.g., nocturnal epilepsy) (MeSH).|A disorder characterized by recurrent seizures (Experimental Factor Ontology, EFO_0000474)

Genes (354):
ABCB1, ABCC1, ABCC2, ABCC5, ABCG2, ACMSD, ACOT7, ADAM22, ADIPOQ, ADK, ADORA1, ADRA2B, ALDH7A1, ALPL, ANKH, ANXA7, AP3M2, AP4E1, APLN, APOE, APP, AQP1, AQP4, ARF6, ARHGEF9,
ARPC2, ARX, ASAH1, ATF3, ATP1A2, ATP6V0C, ATXN10, BCKDHA, BDNF, BRD2, C3, CACNA1A, CACNA1E, CACNA1G, CACNA1H, CACNB4, CALB2, CALHM1, CAMSAP2, CAPN1, CARS2, CASP3, CASR, CCL2, CCL4,
CCM2, CCR5, CD40, CD40LG, CDKL5, CEP20, CHL1, CHRFAM7A, CHRNA2, CHRNA4, CHRNA7, CHRNB2, CLCN2, CLN5, CLN6, CLN8, CLOCK, CNN3, CNTN2, CNTNAP2, COL4A1, COL6A2, CPA6, CRH, CRMP1,
CSMD3, CST3, CSTB, CTSD, CXCL8, CYP2C19, CYP2C9, CYP3A4, CYP3A5, DAPK1, DBH, DBP, DCX, DEL17Q12, DEPDC5, DFFB, DLG2, DNAJC6, DNMT1, DNMT3A, DPYSL2, DSCAM, DTNBP1, DYRK1A, EFHC1,
EFHC2, EGFR, EGR1, EIF2S1, ELP4, EMP1, EMX2, ENO2, EPHX1, EPM2A, ERMN, ERN1, FAM3C, FAR1, FGFR3, FOXG1, GABARAP, GABBR1, GABBR2, GABRA1, GABRA6, GABRB1, GABRB2, GABRB3, GABRD,
GABRE, GABRG2, GABRR2, GAD1, GAD2, GBA1, GFAP, GHRL, GJD2, GLI3, GLUD1, GLUL, GMPPB, GNB3, GOSR2, GPHN, GRIA1, GRIA2, GRIA3, GRIK1, GRIN1, GRIN2A, GRIN2B, GRM1, GRM5,
GSN, GSTM1, GSTP1, GSTT1, HCN1, HCN2, HCN3, HCN4, HCRT, HDAC2, HIP1, HLA-B, HP, HSPA8, HSPB1, HSPBAP1, HTR1A, HTR7, IDH1, IGF1, IL1A, IL1B, IL1RN, IL4, IL6,
INSR, ITGA2, KCNA1, KCNAB1, KCNC1, KCND1, KCND2, KCNH2, KCNIP3, KCNJ10, KCNJ11, KCNK3, KCNK9, KCNMA1, KCNMB1, KCNMB2, KCNMB3, KCNMB4, KCNQ1, KCNQ2, KCNQ3, KCNT1, KCNV2, KCTD7, KIF5A,
KL, KRIT1, L2HGDH, LAMB1, LGI1, LGI2, LGI4, LIAS, MAP2, MAPT, MBD5, MDM2, ME2, MECP2, MED1, MEF2C, MICAL1, MIR146A, MIR204, MIR218-1, MMP9, MRI1, MT-ATP8, MT-CO2, MT-ND4,
MT-ND5, MT-ND6, MT-TF, MT2A, MTHFR, MTOR, MVP, NCAM1, NDUFA1, NEDD4L, NFKB1, NHLRC1, NIPA1, NIPA2, NOS1, NPPB, NR1I2, NRG1, NTNG1, NTNG2, OLIG2, OPRM1, P2RY1, P2RY2, P2RY4,
PANX1, PANX2, PCDH19, PDXK, PDYN, PER2, PGF, PHLDA1, PHOX2A, PHOX2B, PLAUR, PLCB1, PNOC, PNPO, POLG, PPFIA1, PPP1R3D, PRNP, PRODH, PROM1, PRRT2, PTGS2, QARS, RALBP1, RASGRF1,
RBFOX1, RBFOX3, RCN2, RELN, REST, RHOA, RORA, RTN4, S100B, SAA1, SCARB2, SCN1A, SCN1B, SCN2A, SCN2B, SCN3A, SCN3B, SCN5A, SCN8A, SCN9A, SERPINI1, SEZ6, SGK1, SHH, SLC12A5,
SLC16A1, SLC16A7, SLC18A2, SLC1A1, SLC1A2, SLC1A3, SLC2A1, SLC35A3, SLC6A4, SLC6A8, SLIT2, SNAP25, SNX25, SOD1, SOD2, SPTAN1, SRPX2, SSTR2, ST3GAL5, STIM1, STIM2, STMN1, STX1A, STX1B, STXBP1,
SV2A, SYN1, SYN2, SYNGAP1, SYT1, SYT11, TACR1, TAP1, TBC1D24, TIMP4, TLN2, TLR4, TNF, TNK2, TP53, TRPV1, TSC1, TSC2, TSPEAR, TSPO, UBA1, UBC, UCP2, UGT1A4, UGT2B7,
VAMP2, VDR, WASL, WWOX
